tfg
Homo sapiens, Harmonizome dataset GeneRIF Biological Term Annotations

TRK-fused gene. There are several documented fusion oncoproteins encoded partially by this gene. This gene also participates in several oncogenic rearrangements resulting in anaplastic lymphoma and mixoid chondrosarcoma, and may play a role in the NF-kappaB pathway. Multiple transcript variants have been found for this gene. [provided by RefSeq, Sep 2010] (NCBI Entrez Gene Database, 10342)

Set type: biological term
Association: gene-biological term associations from literature-supported statements describing functions of genes
Measurement: association by literature curation

Genes (7):
- RBFOX1 (RNA binding fox-1 homolog 1)
- TRIM68 (tripartite motif containing 68)
- TEC (tec protein tyrosine kinase)
- IFNB1 (interferon beta 1)
- TNFSF13B (TNF superfamily member 13b)
- TFG (trafficking from ER to golgi regulator)
- PTPN6 (protein tyrosine phosphatase non-receptor type 6)
